Organism: Caenorhabditis elegans
Source: WormEnrichr library GO Biological Process AutoRIF Predicted zscore
Set type: genes predicted for the term from their co-expression with genes already linked to it

Genes (200):
F21D12.3, C26D10.6, frm-3, C34F6.10, unc-64, unc-1, unc-36, dmsr-1, lec-3, marc-5, unc-18, jph-1, tom-1, mfsd-6, hda-4, ptp-3, exc-7, nhr-45, unc-41, sem-4, abts-3, pde-4, sma-9, aex-3, rab-3,
F46G10.2, saeg-1, F32B5.7, F28C1.3, spv-1, egl-10, kin-29, zfh-2, ZC581.9, aexr-3, ZK265.7, tmc-1, nhr-1, VM106R.1, dop-2, F32B5.6, ptp-1, ist-1, pdfr-1, rbf-1, nrsn-1, egl-2, egl-15, hlh-30, ceh-18,
pde-1, F28E10.1, twk-2, soc-2, ckk-1, lgc-39, cha-1, F20D6.8, ckr-2, klp-4, nrx-1, nfki-1, nlg-1, Y64G10A.7, cdka-1, egl-19, inx-1, camt-1, vhp-1, dgk-5, K02A6.3, nep-26, gbb-1, nssp-70, dep-1,
gar-2, H10E21.5, rgs-6, T12A7.2, T28D6.4, gpa-7, unc-77, unc-49, frm-8, F37A8.5, pde-3, atgp-1, unc-79, lim-9, nep-21, tpa-1, ncx-4, mgl-2, ida-1, W05F2.7, dmsr-8, slo-1, unc-13, unc-58, dyn-1,
acy-3, nlp-14, kvs-3, unc-9, qui-1, nhr-40, unc-10, nlp-8, fmil-1, kin-2, ncs-2, sad-1, jip-1, unc-43, K05F1.6, mpz-1, seb-3, kcnl-1, cpna-5, gfrl-1, fbxl-1, unc-2, F54G2.1, unc-73, nep-11,
lin-14, pde-6, lgc-50, trk-1, lev-10, rhgf-1, dyc-1, arcp-1, unc-104, clh-2, unc-7, tax-6, rpy-1, glb-24, lin-2, DH11.5, plc-1, egl-8, kin-1, mec-1, unc-80, mig-39, pef-1, H01G02.3, sipa-1,
unc-53, pitp-1, gbb-2, mef-2, atln-2, clip-1, dop-5, syd-1, dlk-1, tag-180, let-756, bam-2, Y54G2A.26, dgk-1, kcc-2, slo-2, unc-14, cest-19, snt-4, pghm-1, acy-1, lin-59, cab-1, nhr-88, gpcp-1,
trp-2, nca-2, H11E01.3, T28D6.5, bug-1, ace-2, shl-1, madd-4, unc-103, xbx-5, olrn-1, aat-5, exp-2, egl-44, ilcr-1, daf-5, ptl-1, dgk-3, jnk-1, T13H5.1, ncx-2, hif-1, ccb-1, T23F2.2, F10E7.9

Gene set: regulation of dauer entry (GO:1905909)
